Gene set: MP_DECREASED_BROWN_FAT_CELL_LIPID_DROPLET_SIZE
Species: Mus musculus
Database: MSigDB 2026.2.Mm, Mammalian Phenotype Ontology
Description: reduction in the size of the multiple small droplets of triglycerides found in brown adipocytes
Exact source: MP:0009125

Members (18):
- Acer1 (alkaline ceramidase 1)
- Ncoa3 (nuclear receptor coactivator 3)
- Adgra1 (adhesion G protein-coupled receptor A1)
- Plin1 (perilipin 1)
- Plin3 (perilipin 3)
- Npr3 (natriuretic peptide receptor 3)
- Lclat1 (lysocardiolipin acyltransferase 1)
- Crtc3 (CREB regulated transcription coactivator 3)
- Cers6 (ceramide synthase 6)
- Gpd2 (glycerol phosphate dehydrogenase 2, mitochondrial)
- Acot11 (acyl-CoA thioesterase 11)
- Lpin1 (lipin 1)
- Acot13 (acyl-CoA thioesterase 13)
- Prkg1 (protein kinase, cGMP-dependent, type I)
- Mark4 (MAP/microtubule affinity regulating kinase 4)
- Kl (klotho)
- Pparg (peroxisome proliferator activated receptor gamma)
- Acad8 (acyl-Coenzyme A dehydrogenase family, member 8)
